microRNA set: lymphangiogenesis (GO:0001946)
Species: Rattus norvegicus
Database: miEAA, GO Annotations indirect mature

microRNAs (7):
rno-miR-29a-3p, rno-miR-203a-3p, rno-miR-499-5p, rno-miR-29b-3p, rno-miR-494-3p, rno-miR-150-5p, rno-miR-99a-5p
